Organism: Homo sapiens
Source: Harmonizome dataset HMDB Metabolites of Enzymes
Set type: metabolite
Association: protein-metabolite associations by manual literature curation
Measurement: association by literature curation

Genes (34):
DGAT2 LPL APOE MTTP APOB PNPLA3 APOC3 MGLL PNLIPRP1 DGAT1 MOGAT3 PNPLA4 PNLIP P4HB LIPC CPT1A LIPF CD36 LIPG APOA1 MOGAT1 APOA4 CPT2 CETP APOA5
CPT1B MOGAT2 PNLIPRP2 SLC27A1 CES1 PLB1 CEL LIPA LIPE

Gene list: TG(20:1(11Z)/18:3(6Z,9Z,12Z)/20:5(5Z,8Z,11Z,14Z,17Z))
Link: http://www.hmdb.ca/metabolites/HMDB50619
